# neuroblast(WBbt:0008594)

Organism: Caenorhabditis elegans
Source: WormEnrichr library Anatomic Associations WormBase 2018
Set type: genes associated with an anatomical structure

Genes (26):
- kal-1 (WAP-type 'four-disulfide core)
- hmr-1 (Cadherin-related hmr-1)
- swan-1 (WD_REPEATS_REGION domain-containing protein)
- plx-2 (Plexin-2)
- unc-39 (Homeobox protein unc-39)
- ref-2 (Zinc finger transcription factor ref-2)
- ect-2 (Protein ECT2)
- nhr-25 (Nuclear hormone receptor family member nhr-25)
- nmy-2 (Myosin-11)
- hmp-1 (Alpha-catenin-like protein hmp-1;Vinculin)
- nck-1 (NCK (Non-Catalytic region of tyrosine Kinase) adaptor protein family)
- cnd-1 (Neurogenic differentiation factor 1)
- nhr-67 (Nuclear hormone receptor family member nhr-67)
- unc-40 (Netrin receptor unc-40)
- mnp-1 (Matrix non-peptidase homolog 1)
- sdn-1 (Syndecan;putative syndecan)
- sax-3 (Protein sax-3)
- dgn-1 (Dystroglycan 1)
- vab-1 (Ephrin receptor 1)
- ani-1 (Anillin-like protein 1)
- gpn-1 (GlyPicaN)
- unc-33 (Amidohydrolase-related domain-containing protein;Protein unc-33)
- egl-5 (Homeobox protein egl-5)
- ulp-2 (Ubiquitin-like protease 2;Ubiquitin-like protease family profile domain-containing protein)
- vab-2 (Ephrin RBD domain-containing protein)
- vab-15 (Homeobox protein vab-15)
